Gene list: 888
Species: Homo sapiens
Database: Harmonizome dataset Klijn et al., Nat. Biotechnol., 2015 Cell Line Gene Expression Profiles
Description: Human melanoma cell line. (BRENDA Tissue and Enzyme Source Ontology, BTO_0002950)
Set type: cell line
Association: gene-cell line associations by differential expression of gene across cell lines
Measurement: gene expression by RNA-seq

High expression (978):
ACSL1, G3BP1, IQCE, CCDC43, RTF2, MC1R, SEC22C, IP6K1, RANBP10, SCARB1, CREM, ZC3H13, GPR19, SEMA6A, NR4A3, PWP1, LONRF1, HSPA4, EGLN1, RENBP, BTBD10, APOLD1, ZNF197, GOLGA7B, ANKRD52,
GOLGA4, BMPR2, TMEM192, MLANA, GPR161, SLC25A16, STRADB, RAB38, RASSF3, SH3PXD2B, PRDM4, CKMT2-AS1, GPAT4, GPR3, HHAT, SLC18B1, GAS2L3, INPP4B, PBRM1, DPH3P1, LYSET, TMEM268, SNHG16, MIR3911, WDFY1,
TRAK2, HLA-F-AS1, FNIP2, STXBP1, SYTL2, R3HCC1L, VPS18, SACM1L, IGF2R, SNX9, NEK4, NHSL1-AS1, CDC25A, PIP4K2A, CCDC171, B3GLCT, PLXNC1, STX7, EIF5A2, SFMBT1, HABP4, CHD1, BFAR, TBC1D14, UTP20,
TBC1D16, ABR, SOAT1, FMN1, SLC16A6, ASAH1, MRPL44, DUSP10, ULK4, CHPT1, ATOX1, FAM53B, ENTPD1, UQCC5, UGCG, PRKD3, PBK, SLC49A4, LMLN, GPM6B, TMEM33, LINC01588, TMEM138, SLC38A12, LOC100129931,
ATP6V1C1, SOWAHC, MFSD12, LLPH, DLEU2L, ZNF749, RRAGD, JMJD6, GPATCH11, SPPL3, SPRING1, METTL9, HEY1, HIGD1A, SLC19A2, TSPAN10, ZCCHC14, SLC31A1, SNX25, AP3D1, ENTPD1-AS1, CHM, MERTK, ATP6V0A2, STK17A,
PMEL, C1QTNF3, EPHA4, ATP1A1, HSPH1, ANKRD39, CYP2U1, LOC100129518, DNAJB11, STX3, MYO5A, DYNC1LI1, ARL8B, GNPTAB, MITF, ZFYVE16, CABLES1, HSDL1, DSTYK, CILK1, TBC1D7, BTG3, CAPN7, NANS, GLUD2,
NHSL1, VPS54, ABCD1, TCFL5, MIR4742, NTN1, FNTB, STIMATE, SCYL2, EEA1, VPS33A, TDRD3, MINDY3, RAB15, SS18L1, UQCRC1, SLC39A6, ZNF114, IMPA1, ATP6V1F, TMEM64, ILKAP, STIMATE-MUSTN1, SOCS6, NME6,
SLC7A8, CHURC1-FNTB, GTF2H2C_2, TUBB4A, MAPRE1, BANP, DDX55, RPS6KA5, SLC24A5, GTF2H2, TTYH2, TEKTIP1, TARS3, RBM19, NKIRAS1, MIR4723, TIGAR, RAP2B, PLA2G15, ECHDC1, RAB27A, PKD1L1, IVNS1ABP, ITPR1, DUSP3,
C21orf91, OSTM1, RRAGC, ACAT2, UBAP1L, MBP, CDK2, TLNRD1, SEC14L1P1, TMEM38B, PARD6G, TUBA8, OPA1, M6PR, USP53, USP32, HMG20B, TNFRSF19, KPNA2, LOC407835, LOC100506562, CYCS, RTTN, GSTO1, MDH1,
ETV5, PPARD, ZNF697, SORT1, SYCP3, EIF4A3, LIMS1, CDC16, SLC6A8, KATNBL1P6, SAMM50, PRXL2A, ARSG, NDUFS1, SEPTIN10, ATP2A2, TMCC2, PPTC7, AEN, CORO1C, STT3B, VMA12, FOXK2, CHST11, NPL,
LRGUK, FAHD1, CDC42EP3, ECD, UAP1L1, POMGNT2, AURKA, DPH3, DLEU2, NAV2, ATP6V0D1, ITPKB, HEXA-AS1, ASPNAT, SH2B3, TTC7B, GUF1, ZNF362, NRBF2, MIR635, FAAHP1, C21orf91-OT1, EMC3, WSB2, GLMP,
FN3K, CLCN7, TANGO6, ARHGAP11A, FAH, RGS12, RHOQ, SH3BP4, PSEN2, TCAIM, FER, ALMS1P1, THUMPD3-AS1, ATP1A1-AS1, CTNNB1, TOLLIP, RAB6B, MDM2, STEEP1, LRRFIP2, LARS2, PAPOLA, SGK1, ZBTB24, SLC35B4,
ASB14, FBXO22, FBXO22-AS1, RNFT1, PGAP6, PPP1CB, EOGT, CRTAP, DCPH1, APPL1, PTPDC1, GNS, SPC25, FDX1, LSM3, CCT2, C19orf12, XXYLT1, PRMT7, TBK1, CDC27, GTF2H2C, ZNF367, PTP4A1, DNAJC15, ETF1,
TMEM97, MYEF2, SIMC1, FUNDC1, LOC100287944, GJA9, GPN3, TDRD7, SFXN1, GREB1, SMG8, ATP6V1E1, MTERF2, ACSL3, WIPI1, CTSL, LOC100506860, APOO, ASNSD1, PRKCH, POLR3G, SNX30, LOC401068, ACTR8, SEMA4C,
MACIR, TIPIN, MINAR1, SLC9B1, BBS5, FITM2, WDR26, ITGB1BP1, MTRF1L, PRDM10-DT, RBL1, GNA13, H2AZ1, MCOLN1, UTP18, ZNF283, CDK17, MAPKAPK5, MIMS1, PLEKHA5, CROCC, IGSF3, KCNN1, LYST, FGFBP3,
APC, RPP14, ABHD6, IDH3A, LGALSL, OXNAD1, TSGA13, NDUFA12, PLCG1, ILRUN, ACVR2B, AMDHD1, SEPTIN4, CYTH3, GNAL, PPM1K, MEX3C, FAM89A, LOC100128130, TAB3, MAD2L1BP, FAM91A1, TRPV2, GSDME, FBXO32,
MIR1182, HMGCS1, MT-ND5, COMMD1, ATP6V1G1, CCDC47, TRIM33, ANKRD28, RAMAC, PTRH2, RTCA, METAP2, SLC22A1, NR4A1, PSPC1, LOC100130157, BACE2, EXOG, THUMPD2, LRCH3, MSI2, GIT1, PANK3, ATP11A, WDR82,
RBSN, MOSPD1, MPP2, SLC35G1, UBA3, ANKS1B, TP53INP2, AKAP7, TIGD4, SMAD5-AS1, MGC16275, NIN, USP46-DT, MIR423, SENP2, EPM2A, GPR137B, RBMXL1, STOM, AARS2, NEMP1, LRP4-AS1, KAT2B, CKMT2, TMPPE,
SUV39H2, SNRNP35, CYB5B, KBTBD2, SLC25A4, ARIH2, DNM3, MIR3682, BRAP, BNIP2, DENND6A, PLEKHA8, VPS53, KLHL15, IL17RD, NOPCHAP1, ZCCHC9, SMCR8, UBP1, HEATR5A, GAB2, PGRMC2, HACL1, PSMD6, RAB31,
TSNAX, SMG1P2, FASTKD5, NEDD4L, VPS41, CHMP1B, TIMM21, PTPRG-AS1, MCF2L, LONRF3, USP50, LOC729603, MRPL27, SNRK, FAXC, RAB3IL1, PARPBP, PTPN23, PDP2, PI4K2A, HERC5, ST3GAL4, CRTC3, JAGN1, SCRN1,
CLTC, FXR1, FAM222A, TRIAP1, ACADSB, HSD17B14, DHX30, NOAZFP, NEK10, MASTL, FYCO1, LOC100652897, SMIM13, GMPR, SLC30A3, ESCO1, CLSPN, SECISBP2L, CISD2, LAMTOR5, CCNH, FRMD4B, TRAPPC2L, MIR1178, METTL6,
DTWD2, HMGCR, CAPS2, STAM, SENP5, TMEM266, LRP4, NHLRC3, AFF4, MYO10, RAB9A, IFTAP, ANKRD40, ABHD2, C12orf43, LOC727896, DYDC2, FRMD5, PCYT2, ZFAND5, CABLES2, GDF15, RNF4, TNFRSF10B, LOC440300,
SSH1, EAF1, VDAC1, TAF13, MSMO1, STARD4, GATAD2A, SGO1, UBE3C, CTSB, SORBS1, HDAC4, POMP, GYG2, RAB1A, LOC100130331, ZFYVE26, ATP7A, AP1S2, LIG4, GPNMB, MANF, CD63, DUSP4, RNF34,
LOC100335030, VPS4A, BLVRA, ALAS1, LRP2BP, DDX1, TULP4, MIR632, TEX2, LOC100506804, SGTB, SELENOK, RXYLT1, RAD51C, VMP1, ZNG1F, TNFAIP3, IGF1R, SDCBP, XPNPEP1, P2RX4, E2F1, SNX10, PRMT9, NOC4L,
CCDC149, UBN1, ZC3H15, CNBD2, MAP1LC3B2, MFN1, OXSM, RETREG1, OAS3, UTP3, ZSCAN5B, NCS1, GRIP1, TFPT, NOP10, NMT1, EID1, SMAD2, CHST6, KLHL41, CDC6, PDCL3, GBA1, REEP2, NDUFAF4,
RAG2, TCHP, COPS8, CAPN3, MIR3653, ATP6V0A1, FAHD2B, QDPR, MIR3614, PTPN11, LOC100507634, G3BP2, ANKRD6, TMEM161B, SLC25A13, SEMA4F, MSRB2, DOCK7, RAN, ARFGEF2, HPS4, UBL3, TMEM164, TACO1, LOC646778,
ETV3L, CIT, SUSD5, PRKAR1A, ABL2, HROB, RFWD3, BAMBI, BAP1, RETREG2, SNTB2, PSMD12, CHCHD3, LARP4, PPIP5K2, SNORD125, TNFRSF14, SIRPA, ACVR1C, ELP6, NDUFA8, GNB4, GK, MIR4720, CANX,
LOC148709, MICOS10-NBL1, GRK6, TRIQK, RAB21, TGFBRAP1, GTF2IRD2P1, TMEM17, SETMAR, YTHDF1, CACUL1, USP8, NT5DC3, CTRL, TPPP, MICA, AFG1L, PSMA7, OSBPL8, TSPAN33, PIKFYVE, CACHD1, TAF7, MPHOSPH9, LOC100294033,
LOC100510710, NEU1, CPEB2, MIR761, KCNMB3, CIMIP7, TMEM126A, IDH1, CCZ1, GXYLT1, MIMS2, LOC100130357, RNASEK, C1QTNF3-AMACR, GRAMD4, ATP5MC1, C1QL4, COIL, IL6R, PHC1, SLC39A11, ZSCAN5A, TBC1D15, PEX26, IFT56,
RAB7A, ALDH1B1, ADO, KLHDC8B, RMC1, CFAP97, LOC642423, ZDHHC11B, TANGO2, LOC100505564, UTP4, NDUFB3, LRFN3, GOLGA2P7, PTPN9, CSE1L, RPL26L1, EXO1, ATP6V1D, CDKN1A, SERPINI1, PHB1, PDHB, PANK2, KIF4B,
RPS27L, GOSR2, SNX11, ZFYVE27, AKAP17A, DENR, MAP4K3, DCUN1D1, PRIM1, CYP27A1, CKAP2, MLH1, PRELID3B, PHLDB3, TTYH3, ENPP1, TOM1, WDR91, TRMT10C, WDPCP, SLC25A30, BCYRN1, FLJ37201, BCL2A1, SDC3,
SLC25A17, CD83, FIGNL1, FEZ1, VAT1, SGK3, PLEKHH1, ESCO2, ZNF106, PROS1, PAG1, TBCD, E2F6, C7orf25, NUDT4B, ZNG1E, AMACR, KCNAB2, LOC100506713, BIN3, TGFBR1, SPAG5-AS1, BCAP31, KPNB1, SPCS3,
HEXA, NOCT, C5orf22, APEH, MLXIP, DHX15, LOC100506286, CA14, SLC26A4, STK17B, NPLOC4, EMC7, UBLCP1, SLC7A6OS, SNTA1, SCML1, CEP19, SPAG9, GLA, CISD1, RNFT2, TEFM, WDR12, ZBTB39, PLEKHA3,
LOC100128164, ORMDL1, PLEKHB2, SRP68, ZC3H12C, APOE, C2orf69, RAB11FIP2, ARL1, LOC399900, MAP6D1, EIF4E, XPO4, ARL5A, XRCC5, NIP7, CCDC175, CDYL, FASTKD2, GASK1B, SMIM8, DNAJC8, NBL1, ZNF703, ARHGAP5-AS1,
TMEM60, CCDC148, AIFM1, NCAPG, SNPH, ELOVL5, USP48, RELL1, KIF3B, LOC439994, C8orf44-SGK3, CUL1, ACP5, SMPDL3A, MSANTD4, LOC100507554, PPM1H, FGD1, MAEA, GRSF1, GET3, EPG5, FTCDNL1, MT-ATP8, TMED2,
ATP6V1H, UCK1, RBM28, GDAP2, ATP5F1B, LOC100506354, NAP1L1, TMEM115, SLC35F6, ARF4, LAMP1, JADE2, BEST1, ENTPD3-AS1, LOC645405, PIK3C2A, CSNK2A3, SPTBN1, EIF2S3, PIR, KDM4D, SCOC-AS1, MORF4L2-AS1, RNF6, TIMP2,
LOC100134368, IPMK, SMIM3, PIR-FIGF, MCF2L2, C6orf163, CKS2, GLIPR1L1, RAD54L2, RRM2B, SESN1, USP9X, TIMM50, HSD17B7, DUSP19, SHC4, MIPEPP3, VPS26A, IL16, TP53RK, MTMR6, UBE2B, SEPSECS-DT, FSD1L, XYLB,
SEC62, THOC7, ATP6V1B2, POLQ, ATXN7, DDB1, EFTUD2, SNX2, NPM1, CTSA, MAPK8IP2, HTR2B, LOC390806, MSANTD3, FBXO45, RPL6, HMGXB3, EMILIN2, PRO0611, VPS11, HMOX2, SLC7A5P1, TSNAX-DISC1, AMZ2P1, RNF144A,
SERPINE2, CEMIP2, KCTD6, MIR639, VCF1, MAPK1IP1L, AASS, USP27X, NRAS, LPGAT1, SLC25A33, TSPAN14, TNFSF12, FGD5-AS1, UNK, PGBD1, PDRG1, SLC1A4, SLC67A1-AS, LOC646214, NARS1, NSG1, PRELID2, CYB561A3, ST6GALNAC2,
HPF1, HSP90B3P

Low expression (610):
WDR6, ZNF263, ZNF16, BLOC1S1, BLOC1S1-RDH5, ZNF124, LINC00174, DALRD3, DNPH1, R3HDM4, LOC644794, PRXL2B, SMIM15, ZNF619, RCCD1, ACADVL, CIRBP, ZFP36, CCNB2, TXLNA, TSSK4, CYP51A1, CEP70, ZNF232, CLYBL,
AEBP2, AMHR2, SLC9A3-OT1, C4B, SQLE, PRSS36, TMEM143, ZNF783, PBDC1, ZNF567, SNORD38A, MARK3, C4A, ZSCAN12, LASP1NB, FAIM, C4B_2, VESTAR, CYP51A1-AS1, PHYKPL, SAPCD1, ZNF544, ZEB1-AS1, MAP4K1, SLC2A8,
RAB41, METTL27, LOC653160, LOC100129033, VAMP1, TMEM91, MIR25, LOC100293044, NME9, LOC728752, ZNF747, IZUMO4, NT5C, ENO3, CYP2D6, ZNF571-AS1, WDR90, METTL25B, DOC2A, SETD6, PSME3IP1, HSPB1, DCST1, IQCC, FIBP,
ZNF546, ARRDC3, ZNF611, TKFC, LINC00921, ZNF761, NDUFS4, AMT, CYP2R1, RUSC1, MPL, RSRP1, MUTYH, MCL1, LOC155060, LENG9, MIR4691, TMCO6, LOC100129484, PAGR1, NUDT16, TPM3P9, ZNF558, ZNF468, SUMF2,
ZNF845, DHRS1, MIR93, SYT2, ZNF571, MED16, ZNF266, ZNF614, POLR1HASP, CD27-AS1, NUDT21, ZNF766, ACTMAP, ZNF426, SCAMP4, FAM227A, ZP3, IPO5P1, NDUFB11, PHPT1, PRR4, ZNF514, ZNF550, GCC2, PCSK4,
FAM3A, ERCC8, MYO15B, GPX4, BBS1, MAMDC4, EBPL, CHCHD5, ZNF480, BOLA1, NPIPB5, TMEM259, HPD, LOC93622, LOC100128288, SNORA41, NDUFS7, SPSB3, NAA60, LINC02901, RNF32-DT, TAPBPL, RXRB, USP21, ZNF600,
LYG1, WDR18, SP1, PDCD5, ING4, SUMO3, SPPL2B, MAN1B1-DT, FHAD1, MGC15705, RBP5, POLRMT, SLC38A2, REM2, CBX5, AHSA2P, MST1, CREB1, RSPRY1, LOC100129924, CUTALP, ZNF302, CEACAM19, SUGT1P3, TRIM59,
ARAF, TMEM42, SAP25, C17orf107, ZSCAN32, KPTN, LOC100130548, AOX2P, PTOV1, ZNF525, CARNS1, PPP2R5C, OGT, TTC31, P4HTM, YIPF3, IAH1, LOC653712, GSE1, ZKSCAN1, MTA1, SLC50A1, RECQL5, NRM, ASMTL-AS1,
SGSM2, PJVK, SLC25A10, SLC5A3, ATF6B, KMT2E, PGAP3, ZNF7, LPAR2, SEMA4A, C20orf144, PAM16, LOC100505620, SIVA1, YY1, VWA7, MIR4653, MIR3934, TAGLN, B3GNT4, ADGRG4, PNKP, SHC1, NPEPL1, UQCR11,
MEX3D, TAFAZZIN, CUEDC2, GLTPD2, GRIK5, LOC100507316, ADORA2A-AS1, MTMR9LP, PHKB, CFDP1, ZNF28, PACS2, CCNL1, SERPINH1, CHAC1, PCED1A, CLCN4, FCSK, SNAI1, SDCBP2, WDR20, BBLN, ZNF234, ZNF837, JUN,
VPS52, FBXO4, BACC1, QNG1, COQ9, LOC100130428, MCM2, OGFOD1, BDNF-AS, C1orf35, AK8, KEAP1, ZNF692, SLC38A1, KASH5, ZNF160, LOC729737, TMEM198B, MIR4722, MESP1, COG4, LRTOMT, MUC1, NDUFA7, WBP1,
LEKR1, ZNF3, DCDC2B, CRACR2B, DHX29, ZSCAN21, TTC16, TAGLN2, KIFC2, YWHAH, LOC100506379, GP1BA, BSG, INO80E, LRRC17, LGALS8, CD27, STX5, PILRA, KCNJ5-AS1, COXFA4, FOXH1, PROCA1, ZNF213, DAGLB,
LOC100505666, SELENOH, NRARP, ZNF404, ZNHIT1, LBX2, ECH1, ATP5F1D, MIR590, POPDC2, EIF4ENIF1, LY6G5C, SH2B1, INSRR, RPS10P7, BBS2, ZNF888, ACTR1B, ANKZF1, CCNL2, SNHG32, WDR24, TGFBR3L, MAF1, MRPS6,
ERMAP, LETMD1, TOE1, EFNA1, KCNK6, HERPUD1, ZNF83, PDCL3P4, SPOP, MIDN, TSSK6, SFI1, ZNF446, ZNF839, SEC31B, TOR2A, PMF1, FAM151B, CAMK2G, MAPK8IP3, C15orf62, CLBA1, GRIN1, MIR3198-2, CSNK1G2,
CRCP, ARMH1, MIR497HG, TEDC1, LILRB3, C1RL, ZNF740, UCP2, CPT1B, CCNK, INTS3, RPGRIP1L, PPP1R16A, NFKBIL1, MIR3916, ADORA2A, PNPLA7, UCN, PCNT, SGF29, CITED2, SETDB1, COPE, NAAA, IRF3,
MMP25, SRRM2, TMEM25, ZBTB48, RFX1, GLI4, SNAPIN, ZNF701, PEF1, GPX3, HDGF, CAD, SGSM3, HMGN1, MT-TS1, APRT, TRIM66, FAM193B, PRKAB2, ZNF816, PIK3IP1, JMJD8, LOC100131564, CHTOP, ATP5IF1,
FBXO24, C2CD5, INO80B-WBP1, TMX4, FAM149B1, MATN1-AS1, PDE4C, PATL2, CCR10, INF2, SCAF11, HCST, GAS5, SNORD18A, ZBTB21, SCARNA15, C1QTNF6, KLC4, DQX1, DCTPP1, THOC6, UBL4A, NLRC4, SLC27A3, RDH5,
PLPPR3, NT5DC2, C1RL-AS1, SMG9, OTUD5, ZER1, LOC100132287, PAPPA, PAXX, TMEM238, TREX2, NIT1, HAUS5, GNG4, ZMIZ2, CORO7-PAM16, TCF3, LBX2-AS1, TRIM41, TMEM79, PLA2G6, MELTF-AS1, LOC100129104, OCLM, NGEF,
KLC1, YDJC, HIRIP3, IL17RE, PHF12, MIR4754, ZNF414, FTL, TMEM141, TATDN1, SLC6A9, SNORA70, MZT2B, PHF14, SIRT7, SLC39A4, ZNF718, MIR637, ZNF35, SSNA1, EXOC3, PPP1R14B, TNFRSF6B, TEX22, SHROOM1,
SLC10A3, LOC100131373, SPATC1L, ZNF649, YY1AP1, COMMD5, PEX11B, EMD, LSM4, TGM1, ZNF461, PMF1-BGLAP, STAC3, ZNF785, GNRHR2, MEPCE, ZNF765, RBL2, DEDD2, LIME1, CATSPERZ, WDR73, MED20, LRRC56, PMS2P1,
FBXW9, CNOT1, ANGPTL4, FBF1, BSCL2, CDK2AP2, INTS6L, ARHGAP27P1, PPP1R13L, MLST8, METTL26, CDK10, BAG5, RIOK3, SH3GLB2, PHF1, TNK1, HBP1, POU5F1, LINC01023, PILRB, IGSF9, ATF4, COPS6, PRSS53,
BRF1, CATSPER2, FLAD1, OBSCN, LOC100506548, LOC644656, LENG8, TRIM4, C2orf92, ASH1L, MAPK15, NIPSNAP1, ARHGEF2, RCE1, FAM229A, TAS2R5, SHARPIN, ADI1, HMGCL, MTREX, PRDM15, DNASE1L2, NME3, MIR5047, CDK6,
GTF2I, KLHDC9, ACRBP, NMU, BCAT2, WDR37, MIR1914, MBD3, NDRG4, DNAH3, C5, HOOK2, TUBA4A, WDR97, ADSS1, AGER, EIF2AK1, EOLA1-DT, DECR2, MZF1, CTSW, ERICH6, RAB11B, PLA2G4B, HSF2BP,
PYM1, DEPP1, LOC100652925, COQ4, KAT8, TUBGCP6, PPM1M, TMSB4X, SNX31, PROSER3, PISD, HPDL, C8orf82, HCFC1R1, TPGS1, TMOD4, JUND, DLG4, WIPI2, CFAP20, ANAPC15, GMPR2, PLXNA3, SLC6A16, U2AF1L4,
ALOXE3, CREB3L4, VPS13B, KIAA1217, ARHGDIB, RCOR1, GPANK1, H3P6, TOR1B, ALDH16A1
